# inositol monophosphate phosphatase activity

Organism: Gallus gallus
Source: Gene Ontology annotations
Aspect: molecular function
Evidence codes: IEA electronic annotation

Catalysis of the reaction: myo-inositol phosphate + H2O = myo-inositol + phosphate.

Genes annotated directly (2):
- IMPA1 (inositol monophosphatase 1): enables, IEA
- IMPA2 (inositol monophosphatase 2): enables, IEA

Further genes annotated to more specific terms (1):
- INPP5F (inositol polyphosphate-5-phosphatase F)

Identifier: GO:0052834
Parent terms: is a inositol phosphate phosphatase activity
Child terms with annotated genes: inositol monophosphate 1-phosphatase activity (1); inositol monophosphate 4-phosphatase activity (1)
